Organism: Homo sapiens
Source: Gene Ontology annotations
Aspect: biological process
Evidence codes: IDA direct assay; IEA electronic annotation; IMP mutant phenotype; ISS sequence or structural similarity; TAS traceable author statement

Genes annotated directly (11):
- ACSL3 (acyl-CoA synthetase long chain family member 3): involved in, IMP PMID:18003621
- APOB (apolipoprotein B): involved in, IDA (part of cholesterol transport) PMID:15308631
- APOC1 (apolipoprotein C1): involved in, TAS PMID:18992221
- APOC3 (apolipoprotein C3): involved in, TAS PMID:18399797
- CIDEB (cell death inducing DFFA like effector b): involved in, ISS; IEA
- DGAT1 (diacylglycerol O-acyltransferase 1): involved in, IMP (causally upstream of lipid transport) PMID:15308631
- LPCAT3 (lysophosphatidylcholine acyltransferase 3): involved in, ISS; IEA
- MFSD2A (MFSD2 lysolipid transporter A, lysophospholipid): acts upstream of or within, ISS (part of cellular response to starvation)
- MTTP (microsomal triglyceride transfer protein): involved in, TAS
- SOAT1 (sterol O-acyltransferase 1): involved in, IMP PMID:15308631
- SOAT2 (sterol O-acyltransferase 2): involved in, IMP (causally upstream of lipid transport) PMID:15308631

GO term: very-low-density lipoprotein particle assembly
The non-covalent aggregation and arrangement of proteins and lipids in the liver to form a very-low-density lipoprotein particle.
Identifier: GO:0034379
Synonyms: VLDL assembly
Parent terms: is a plasma lipoprotein particle assembly
